Organism: Macaca mulatta
Source: Gene Ontology annotations
Aspect: biological process
Evidence codes: IEA electronic annotation

Genes annotated directly: involved in, IEA (6):
- BMP2 (bone morphogenetic protein 2)
- DKK1 (dickkopf WNT signaling pathway inhibitor 1)
- DLL1 (delta like canonical Notch ligand 1)
- FRS2 (fibroblast growth factor receptor substrate 2)
- FZD7 (frizzled class receptor 7)
- SOX6 (SRY-box transcription factor 6)

GO term: negative regulation of cardiac muscle cell differentiation
Any process that stops, prevents or reduces the frequency, rate or extent of cardiac muscle cell differentiation.
Identifier: GO:2000726
Synonyms: negative regulation of cardiomyocyte differentiation
Parent terms: is a negative regulation of striated muscle cell differentiation; is a negative regulation of cardiocyte differentiation; is a regulation of cardiac muscle cell differentiation
Regulates: negatively regulates cardiac muscle cell differentiation
